# abnormal mesenteric lymph node morphology

Organism: Mus musculus (genes given as human orthologs)
Source: Harmonizome dataset MPO Gene-Phenotype Associations
Set type: phenotype
Association: gene-phenotype associations from phenotyping studies of knockout mice
Measurement: association by various assays depending on phenotype

any structural anomaly of the lymph nodes located in the mesentery, of which there are 3 classes: ileocolic, juxtaintestinal mesenteric, and central superior group (Mammalian Phenotype Ontology, MP_0005232)

Genes (38):
- ANGPTL4 (angiopoietin like 4)
- BIRC3 (baculoviral IAP repeat containing 3)
- CCL25 (C-C motif chemokine ligand 25)
- CCR9 (C-C motif chemokine receptor 9)
- CEBPB (CCAAT enhancer binding protein beta)
- F2R (coagulation factor II thrombin receptor)
- FOXP3 (forkhead box P3)
- IFNG (interferon gamma)
- IKZF1 (IKAROS family zinc finger 1)
- IL10RB (interleukin 10 receptor subunit beta)
- IL2 (interleukin 2)
- IL25 (interleukin 25)
- IL2RG (interleukin 2 receptor subunit gamma)
- IL7 (interleukin 7)
- JAK3 (Janus kinase 3)
- LIPA (lipase A, lysosomal acid type)
- LTA (lymphotoxin alpha)
- LTB (lymphotoxin beta)
- LTBR (lymphotoxin beta receptor)
- MAP3K14 (mitogen-activated protein kinase kinase kinase 14)
- NFKB2 (nuclear factor kappa B subunit 2)
- NKX2-3 (NK2 homeobox 3)
- PRKDC (protein kinase, DNA-activated, catalytic subunit)
- PTGS2 (prostaglandin-endoperoxide synthase 2)
- RELB (RELB proto-oncogene, NF-kB subunit)
- RNF128 (ring finger protein 128)
- RRM2B (ribonucleotide reductase regulatory TP53 inducible subunit M2B)
- RUNX3 (RUNX family transcription factor 3)
- S1PR3 (sphingosine-1-phosphate receptor 3)
- SHARPIN (SHANK associated RH domain interactor)
- SMAD3 (SMAD family member 3)
- SPHK1 (sphingosine kinase 1)
- TCIRG1 (T cell immune regulator 1, ATPase H+ transporting V0 subunit a3)
- TNF (tumor necrosis factor)
- TNFRSF11A (TNF receptor superfamily member 11a)
- TNFSF11 (TNF superfamily member 11)
- TOX (thymocyte selection associated high mobility group box)
- TXNIP (thioredoxin interacting protein)

Link: http://www.informatics.jax.org/searches/Phat.cgi?id=MP:0005232
